acute cystitis
Rattus norvegicus, Rat Genome Database disease ontology annotations

A cystitis characterized by a sudden onset or severe symptoms.

Identifier: DOID:13148
Parent terms: is a cystitis
Evidence codes: ISO sequence orthology

Genes annotated directly (1):
- Lcn2 (lipocalin 2): disease progression, ISO PMID:25398327
